BHLHE23 (basic helix-loop-helix family member e23)
Homo sapiens, ChEA3, GTEx co-expression library

Content: the 300 genes whose expression follows the factor's most closely across GTEx samples

Co-expressed genes (299):
NCR2, LINC01056, GCSAM, BTLA, CD70, LINC01749, OCSTAMP, CCDC26, CD80, SLAMF1, LINC01307, CD48, MIR3142HG, P2RY10, CCR7, LY75, EBI3, XXYLT1-AS2, LINC02539, CLECL1, NFKBIE, IKZF2, CLEC2D, IRF4, MCOLN2,
SPN, VASH2, CLEC17A, TNFRSF8, LINC00158, IL21R, TNFRSF13B, RUMY4, TMEM277P, MIR155HG, CSTF3-DT, TEC, POU2AF1, MCM2, ZNF318, AICDA, PMAIP1, FCER2, SLAMF7, TNFSF9, TLR10, RUMY2, IL23R, OR2G6, NEUROG2,
B3GNT2, BFSP2, IRAG2, STAP1, CENPH, GPR15, OAS2, HLA-DQA1, OR2T2, RFX3-DT, PAX5, TLR7, IFNA2, IL4I1, RAD54B, GAPDH, TNFRSF17, LINC01675, LGALS14, HMHB1, ATAD5, IL9R, LINC01694, TCL1A, CD40,
ZNF878, ORC6, ANGPTL6, DLGAP4-AS1, LINC01058, TMEM131L, PIK3CD-AS2, SCIMP, IFIH1, CHRNA6, ZNF724, HMSD, MND1, IKZF3, TSPAN33, UBL7-DT, LINC00996, BCAS4, BUB1, GSDME, NUSAP1, CD226, WDFY4, TTF2, GPR174,
TMSB4X, EML2-AS1, CLEC12A-AS1, APELA, OFCC1, PIF1, RUMY1, PNOC, LINC01215, LINC02425, ANKRD33B, MIR3681HG, TIFA, SNX25, MALT1, SEMA7A, SGO1, EGOT, DTL, WNT10A, MTFR2, TNFRSF13C, DEPDC1B, SRP14P2, LTA,
MIR5195, TYMS, HVCN1, VRK1, IFNG-AS1, RRM2, LINC00471, MAD2L1, RAD51AP1, FAM111B, IFI44L, GLYATL1B, CCR8, BLNK, CCNI2, LINC01033, ESCO2, RFC3, ZCCHC7, LINC01572, EME1, LINC03040, TRIM61, APOBEC3H, LACTB2-AS1,
TNF, PGK1, BORA, LINC00977, CENPM, CLNK, OR6S1, NCAPD2, HELLS, HLA-DRA, E2F7, ZNF850, IRF5, KCNQ5-IT1, MYBL2, MKI67, GEMIN2, PLCG2, LNPEP, FAM215A, LINC01258, HMX3, SH3KBP1, CCT8, EED,
EAF2, ZC3H12C, BLM, RHEBL1, AGPAT5, GPR55, LPXN, HMGB2, PLEKHG7, WDHD1, DUSP2, BRCA2, POLQ, ENTPD1, PRIM1, GINS2, TLK1, UBR5, SASS6, AURKB, CD79A, LINC00426, MS4A1, XRCC2, SCARNA9,
ZNF695, PGBD4, HDIP1, FIRRE, ALG10B, ZNF492, ALG10, SLC16A1-AS1, DDN-AS1, RNGTT, PPAT, RASGRP3, HMX2, CDT1, TNFSF11, HLA-DPB2, GPR183, IL12RB2, RPA3, DUSP22, PARVB, OR2T10, SEPTIN6, ETV3L, OR2T3,
LINC01732, ADPRH, C4orf46, PRDM13, ZC3H12D, HASPIN, ORC1, CCDC18, BEND4, OR2T5, STIL, TRAF1, PCNA, SLAMF6, APOBEC3G, CD274, PAICS, ZFAT, NCOA3, OAS3, NCAPH, LINC01684, USP18, BUB1B, SAILR,
TOPBP1, ZNF257, RMI2, OIP5, CHRNA5, DSCC1, TMPO, ASF1B, PIM2, MFN1, UBE2T, LRP8-DT, AP1S3, BATF, SKAP1, CENPA, TEDC2, MCM3, STAT1, TTC41P, FANCD2, DNA2, RFC4, ENO1, ANAPC1,
SMC2, NUP62, EXO1, MRPL39, CDCA8, CDK1, FCRLA, ZGRF1, CENPK, FEN1, AHRR, HLA-DOA, NCAPG, VRK2, OGFRP1, CKS1B, PRMT1, KIFC1, SLC9A7, RAD54L, SKA1, NUP210, GINS4, ATAD2
